Structure: ABaraapaa
Species: Caenorhabditis elegans
Database: Alliance of Genome Resources curated wild-type expression
Description: embryonic cell
Identifier: WBbt:0006654
Parent terms: is a embryonic cell

Genes expressed here (6):
- egl-18 (Putative transcription factor egl-18): (Nematoda Life Stage, in situ reporter) PMID:11532911
- elt-6 (Transcription factor elt-6): (Nematoda Life Stage, in situ reporter) PMID:11532911
- hlh-2 (Helix-loop-helix protein hlh-2): (Nematoda Life Stage, immunohistochemistry) PMID:9187144
- pes-1 (Forkhead box protein pes-1): (Nematoda Life Stage, in situ reporter) PMID:8162851
- pha-4 (Defective pharyngeal development protein 4): (Nematoda Life Stage, in situ reporter) PMID:18587405
- ref-1 (Regulator of fusion ref-1): (Nematoda Life Stage, in situ reporter) PMID:16376329
